# negative regulation of mitochondrial membrane potential

Organism: Homo sapiens
Source: Gene Ontology annotations
Aspect: biological process
Evidence codes: IDA direct assay; IEA electronic annotation; IMP mutant phenotype; ISS sequence or structural similarity

Any process that stops, prevents, or reduces the frequency, rate or extent of establishment or extent of a mitochondrial membrane potential, the electric potential existing across any mitochondrial membrane arising from charges in the membrane itself and from the charges present in the media on either side of the membrane.

Genes annotated directly (8):
- ARL6IP5 (ARF like GTPase 6 interacting protein 5): involved in, IMP (happens during apoptotic process) PMID:18387645
- BAX (BCL2 associated X, apoptosis regulator): involved in, IDA PMID:16751333
- MAPT (microtubule associated protein tau): involved in, IMP PMID:22920254
- MIR181B1 (microRNA 181b-1): involved in, ISS (part of cellular response to tumor necrosis factor)
- PIP5KL1 (phosphatidylinositol-4-phosphate 5-kinase like 1): involved in, IDA PMID:16751333
- PMAIP1 (phorbol-12-myristate-13-acetate-induced protein 1): involved in, ISS PMID:14699081
- PRELID1 (PRELI domain containing 1): involved in, IDA PMID:18945965
- RNF122 (ring finger protein 122): involved in, IDA PMID:16751333

Genes annotated directly: involved in, IEA (4):
SLC25A27, ADCY10, BNIP3, BNIP3L

Identifier: GO:0010917
Synonyms: reduction of mitochondrial membrane potential
Parent terms: is a negative regulation of membrane potential; is a regulation of mitochondrial membrane potential
